central nervous system myelination
Gallus gallus, Gene Ontology annotations

The process in which neuronal axons and dendrites become coated with a segmented lipid-rich sheath (myelin) to enable faster and more energetically efficient conduction of electrical impulses. The sheath is formed by the cell membranes of oligodendrocytes in the central nervous system. Adjacent myelin segments are separated by a non-myelinated stretch of axon called a node of Ranvier.

Identifier: GO:0022010
Synonyms: myelination in central nervous system
Parent terms: is a axon ensheathment in central nervous system; is a myelination; part of oligodendrocyte development
Child terms with annotated genes: central nervous system myelin maintenance (3); central nervous system myelin formation (3)
Aspect: biological process
Evidence codes: IBA biological aspect of ancestor; IEA electronic annotation; ISS sequence or structural similarity

Genes annotated directly (5):
- B4GALT5 (beta-1,4-galactosyltransferase 5): involved in, IEA
- PLP1 (proteolipid protein 1): involved in, IBA
- CNTNAP1 (contactin associated protein 1): involved in, IEA
- B4GALT6 (beta-1,4-galactosyltransferase 6): involved in, IEA
- SOX10 (SRY-box 10): involved in, IEA; ISS

Further genes annotated to more specific terms (6):
- CNTN1 (contactin 1)
- TENM4 (teneurin transmembrane protein 4)
- MYRF (myelin regulatory factor)
- FA2H (fatty acid 2-hydroxylase)
- MIOS (meiosis regulator for oocyte development)
- CLU (clusterin)
